Organism: Homo sapiens
Source: Enrichr library DGIdb Drug Targets 2024
Set type: protein targets of a drug or compound
Resource: https://dgidb.org/

Genes (9):
- CCND1 (cyclin D1)
- CCND2 (cyclin D2)
- CCND3 (cyclin D3)
- CCNE1 (cyclin E1)
- CDK1 (cyclin dependent kinase 1)
- CDK2 (cyclin dependent kinase 2)
- CDK4 (cyclin dependent kinase 4)
- CDK9 (cyclin dependent kinase 9)
- CDKN2A (cyclin dependent kinase inhibitor 2A)

Gene list: BAY1000394
